Transcription factor: CEBPD (CCAAT enhancer binding protein delta)
Species: Homo sapiens
Database: ChEA3 tissue library, fibroblast
Content: genes co-expressed with the factor in samples of this tissue

Co-expressed genes (300):
CEBPB JUNB C1R GAS1 PNRC1 SERPING1 SBNO2 SOCS3 C11orf96 TYMP JUND IL1R1 GGT5 C1RL COL3A1 C3 SERPINF1 CIMAP1B KLF9 H6PD ZFP36 FMOD TNS2 ADAMTS2 STAT3
ROR2 C1S SPARCL1 EGFL6 PER1 CYP7B1 GJD3 FOSL2 RASD1 TNFRSF1A TSPAN7 IER5L EMILIN1 AEBP1 ANGPTL2 BCL3 C1QTNF1 SDK1 PDGFRB CTDSP2 REPS2 STUM FMO2 LMCD1 CHST15
OSBPL5 ZFHX3 LAMA2 FAM20A FAM20C SPON1 SVEP1 TAMALIN JDP2 HOXC12 SPRY1 ADGRA2 CPZ FMO1 CDC42EP5 ZCCHC24 FBLN2 PTH1R OLFML2B ZNF358 THBS2 GUCY1A1 UBD NKD2 RARRES2
PDZRN3 FNDC1 EGR3 RAB3IL1 ADM NR4A1 CCDC102A HLA-E DENND2B CSF1 OR2I1 IRF8 PIM1 GBP2 GAS7 TNRC18 RXRA C4A BAHCC1 PNMA8B APOL3 CNOT12 BOC HIC1 ACVRL1
DDIT4 SELP LAMA4 CPXM1 IGFBP4 JUN PODN PML NUCB1 TGFB3 PODNL1 FOSB NID1 COL16A1 RARA MXRA5 C7 KIF26B CCN4 GEM EPSTI1 CREG1 RP11-958N24.1 C1QTNF5 STAT5A
PTK7 TRIM8 MIB2 ZBTB16 SNED1 ACSS1 PTGDS MXRA8 CRISPLD2 OSMR SH3PXD2B B3GNT9 EVA1B CD74 SOD3 NDRG1 TWIST2 ARHGEF25 TRANK1 C4B_2 ECM2 CTSO PLXND1 SERPINH1 PDPN
ST6GALNAC6 PCOLCE TP53I11 A2M UNC5C TRIM47 IRS2 ASAP3 KANK2 SRPX CTSF ARAP1 MMP13 IGF2 PDGFRA LAMB1 MAN2B1 BCL6 ADGRD1 APOL6 NID2 NFKBIA BMP8B CYS1 ABL1
ACE YPEL3 RNF144A GGTLC4P FBXW5 NOP53 LAMB2 LOXL1 CSRNP1 CTDSP1 DAAM2 SIX5 TWIST1 ITPKC MRC2 HSPG2 KCTD11 RPS6KA2 PKD1P1 KDM6B ADRA2A ATF3 ADCY3 RBCK1 HSPA1A
WDR81 PARP10 NFATC1 MEIS3 C1QTNF6 IQSEC1 MAFB CXCL13 MAP3K8 TNFRSF14 LRP1 ARID5A LTBP3 CFB NNMT SFRP2 FOXO3 AHR NUMBL PLEKHO2 GSDMD IGKV1-33 GUCY1B1 GSG1L MGP
ANTXR1 COL5A1 NR4A3 KCND3 IGHV1-69-2 C4B SRC PLXNC1 C2 EVC MAN1A1 VDR ZBED1 GASK1B IGHV4-34 PFKFB3 ZNF469 ZSWIM4 HLA-DRA LGALS9 HLX CYP27A1 TNFSF10 SMOC2 AC233755.1
GAA LZTS2 SSBP4 VPS51 SNX18 SLC2A10 BTBD2 ZNF865 ADAMTS10 SLC38A10 HR CCDC8 TNFRSF6B IGHV5-51 TNFAIP3 SECTM1 CCL19 XIRP1 PLCL1 CYBA ZNF395 COL6A2 DPP7 TSPAN11 ADAM33
SERPINA3 MLLT1 DUSP1 RARRES1 NATD1 UBXN6 MMP7 DLL1 CYGB FOXF2 CHST1 SORBS3 MMP11 NFATC4 C8orf82 MAOA FBLN1 MASP1 ABHD17A CUEDC1 CALCOCO1 EPAS1 HAS1 COLEC12 HHIPL1
